# spontaneous synaptic transmission

Organism: Mus musculus
Source: Gene Ontology annotations
Aspect: biological process
Evidence codes: IEA electronic annotation; IMP mutant phenotype; ISO sequence orthology; ISS sequence or structural similarity

The low level of synaptic transmission that occurs via spontaneous neurotransmitter release into the synaptic cleft in the absence of a presynaptic action potential.

Genes annotated directly (2):
- Nsg1 (neuron specific gene family member 1): involved in, ISS; ISO; IEA
- Cbln2 (cerebellin 2 precursor protein): involved in, IMP PMID:30287486

Further genes annotated to more specific terms (9):
- Doc2a (double C2, alpha)
- Doc2b (double C2, beta)
- Doc2g (double C2, gamma)
- Rims1 (regulating synaptic membrane exocytosis 1)
- Rims2 (regulating synaptic membrane exocytosis 2)
- Rph3a (rabphilin 3A)
- Stx1b (syntaxin 1B)
- Syt1 (synaptotagmin I)
- Unc13b (unc-13 homolog B)

Identifier: GO:0098814
Synonyms: basal synaptic transmission
Parent terms: is a chemical synaptic transmission
Child terms with annotated genes: spontaneous neurotransmitter secretion (9)
